# thymus cancer

Organism: Rattus norvegicus
Source: Rat Genome Database disease ontology annotations
Further genes annotated only to more specific terms: 4088
Evidence codes: ISO sequence orthology

An immune system cancer located in the thymus.

Genes annotated directly (1):
- Atm (ATM serine/threonine kinase): ISO from ClinVar PMID:11606401

Identifier: DOID:3277
Synonyms: cancer of the thymus; cancer of thymus; thymic cancer; thymic cancers; thymus cancers
Parent terms: is a lymphatic system cancer; is a endocrine gland cancer; is a thoracic cancer; is a Thymus Neoplasms
Child terms with annotated genes: thymoma (4089)
